Organism: Homo sapiens
Source: Enrichr
Each entry lists human proteins that interact, or are predicted to interact, with a virus or viral protein.

## Human betaherpesvirus 6B hypothetical protein (gene: B4)
Genes: YWHAG, YWHAE, YWHAB, YWHAQ, SFN, YWHAZ, YWHAH

## Human betaherpesvirus 6B putative glycoprotein (gene: U84)
Genes: YWHAG, YWHAE, YWHAB, YWHAQ, SFN, YWHAZ, YWHAH

## Human betaherpesvirus 6B major immediate-early protein (gene: U86)
Genes: YWHAG, YWHAE, YWHAB, YWHAQ, SFN, YWHAZ, YWHAH

## Human betaherpesvirus 6B transactivator (gene: U2)
Genes: YWHAG, YWHAE, YWHAB, YWHAQ, SFN, YWHAZ, YWHAH

## Human betaherpesvirus 6B hypothetical protein (gene: B1)
Genes: YWHAG, YWHAE, YWHAB, YWHAQ, SFN, YWHAZ, YWHAH

## Human betaherpesvirus 6B Putative terminase (gene: U66)
Genes: YWHAG, YWHAE, STAT1, YWHAB, STAT3, ARRB2, GRB2, YWHAZ

## Human betaherpesvirus 6B hypothetical protein (gene: U14)
Genes: RB1, RBL1, RBL2, CDK2, GRB2, ESR1

## Human betaherpesvirus 6B glycoprotein O (gene: U47)
Genes: YWHAG, YWHAE, YWHAB, YWHAQ, SFN, YWHAZ, YWHAH

## Human betaherpesvirus 6B glycoprotein H (gene: U48)
Genes: YWHAG, YWHAE, YWHAB, YWHAQ, SFN, YWHAZ, YWHAH

## Human betaherpesvirus 6B capsid assembly and DNA maturation (gene: U29)
Genes: YWHAG, YWHAE, YWHAB, YWHAQ, SFN, YWHAZ, YWHAH

## Human betaherpesvirus 6B spliced envelope glycoprotein (gene: U100)
Genes: YWHAG, YWHAE, YWHAB, YWHAQ, SFN, YWHAZ, YWHAH

## Human betaherpesvirus 6B DNA replication (gene: U79)
Genes: YWHAG, YWHAE, YWHAB, YWHAQ, SFN, YWHAZ, YWHAH

## Human betaherpesvirus 6B major capsid protein (gene: U57)
Genes: YWHAG, YWHAE, YWHAB, YWHAQ, SFN, YWHAZ, YWHAH

## Human betaherpesvirus 6B transactivator (gene: DR6)
Genes: RB1, RBL1, DYNLL1, RBL2, DYNLL2, DNAL4

## Human betaherpesvirus 6B hypothetical protein (gene: U59)
Genes: YWHAG, YWHAE, YWHAB, YWHAQ, SFN, YWHAZ, YWHAH

## Human betaherpesvirus 6B Polymerase processivity factor (gene: U27)
Genes: PCNA, UBC, UBD, FN1, GRB2

## Human betaherpesvirus 6B glycoprotein (gene: U22)
Genes: YWHAG, YWHAE, YWHAB, YWHAQ, SFN, YWHAZ, YWHAH

## Human betaherpesvirus 6B capsid assembly protein (gene: U30)
Genes: YWHAG, YWHAE, YWHAB, YWHAQ, SFN, YWHAZ, YWHAH

## Human betaherpesvirus 7 tegument protein pp150 (gene: U11)
Genes: YWHAG, YWHAE, YWHAB, YWHAQ, SFN, YWHAZ, YWHAH

## Human betaherpesvirus 7 DNA packaging terminase subunit 1 (gene: U60)
Genes: YWHAG, YWHAE, YWHAB, GRB2, YWHAZ

## Human betaherpesvirus 7 envelope glycoprotein O (gene: U47)
Genes: YWHAG, YWHAE, YWHAB, YWHAQ, SFN, YWHAZ, YWHAH

## Human betaherpesvirus 7 nuclear protein UL24 (gene: U49)
Genes: YWHAG, YWHAE, YWHAB, YWHAQ, SFN, YWHAZ, YWHAH

## Human betaherpesvirus 7 DNA polymerase processivity subunit (gene: U27)
Genes: PCNA, YWHAE, UBC, EP300, YWHAQ, UBD, FN1, YWHAZ

## Human betaherpesvirus 7 DNA packaging terminase subunit 2 (gene: U40)
Genes: PCNA, YWHAG, YWHAE, YWHAB, YWHAQ, SFN, YWHAZ, YWHAH

## Human betaherpesvirus 7 tegument protein pp65 (gene: U54)
Genes: YWHAG, YWHAE, YWHAB, YWHAQ, SFN, YWHAZ, YWHAH

## Human betaherpesvirus 7 helicase-primase helicase subunit (gene: U77)
Genes: YWHAG, YWHAE, YWHAB, YWHAQ, BRCA1, GRB2, ESR1, YWHAZ

## Human bocavirus 4 NI capsid protein VP2 (gene: VP2)
Genes: YWHAG, YWHAE, YWHAB, YWHAQ, SFN, YWHAZ, YWHAH

## Human calicivirus NLV/GII/Langen1061/2002/DE minor structural protein
Genes: YWHAG, YWHAE, YWHAB, YWHAQ, SFN, YWHAZ, YWHAH

## Human circovirus VS6600022 hypothetical protein
Genes: YWHAG, YWHAE, YWHAB, YWHAQ, SFN, YWHAZ, YWHAH

## Human coronavirus HKU1 hemagglutinin-esterase glycoprotein (gene: HE)
Genes: NPM1, STAT1, BRCA1, GRB2, ESR1

## Human coronavirus HKU1 nsp15 (gene: orf1ab)
Genes: RB1, RBL1, RBL2, EP300, GRB2, YWHAZ

## Human coronavirus OC43 nsp13 (gene: orf1ab)
Genes: RB1, AHCY, RBL1, RBL2, STAT1, BRCA1, GRB2

## Human coronavirus OC43 leader protein (gene: orf1ab)
Genes: SRC, STAT3, BRCA1, GRB2, ESR1

## Human coronavirus OC43 nsp10 (gene: orf1ab)
Genes: VCP, ATM, ARRB2, BRCA1, GRB2, ELAVL1

## Human coronavirus OC43 nsp7 (gene: orf1ab)
Genes: APP, SRC, STAT1, STAT3, ARHGEF4, ATM, GRB2

## Human enteric coronavirus 4408 32 kDa protein
Genes: SRC, STAT3, ATM, BRCA1, GRB2

## Human enteric coronavirus strain 4408 internal protein
Genes: YWHAG, YWHAE, YWHAB, YWHAQ, SFN, YWHAZ, YWHAH

## Human enterovirus 94 3C
Genes: SRC, STAT1, STAT3, EP300, GRB2

## Rotavirus C NSP4 equivalent protein
Genes: YWHAG, YWHAE, YWHAB, YWHAQ, SFN, YWHAZ, YWHAH

## Human erythrovirus V9 NS1 protein (gene: NS1)
Genes: YWHAE, CTNNB1, YWHAQ, CDK2, GRB2, YWHAZ


Collection: Virus-Host PPI P-HIPSTer 2020
